# GOBP_B_CELL_HOMEOSTASIS

Organism: Homo sapiens
Source: MSigDB 2026.2.Hs, GO biological process

B cell homeostasis

Members (13):
BCL10, CAMLG, CD74, DOCK10, DOCK11, GAPT, LYN, MEF2C, MIF, NCKAP1L, TNFAIP3, TNFRSF13B, TRAF3IP2

Exact source: GO:0001782
